Disease: spermatogenic failure 65
Species: Rattus norvegicus
Database: Alliance of Genome Resources disease annotations
Description: A spermatogenic failure characterized by male infertility due to asthenoteratozoospermia with severely reduced or absent progressive sperm motillity and multiple morphologic abnormalities of the flagella that has material basis in homozygous or compound heterozygous mutation in the DHND1 gene on chromosome 11p15.4.
Identifier: DOID:0112354
Synonyms: DNHD1-RELATED CONDITION; SPGF65
Parent terms: is a autosomal recessive disease; is a spermatogenic failure
Evidence codes: IEA electronic annotation

Associated genes (1):
- Dnhd1 (dynein heavy chain domain 1): implicated via orthology, IEA based on DNHD1 (Hsa)
